Organism: Drosophila melanogaster
Source: FlyBase phenotype annotations (phenotypic class, or the anatomical structure affected)

Genes whose perturbation gives this phenotype (10):
- Egfr (Epidermal growth factor receptor): Egfr<f1> PMID:9570772
- eve (even skipped): eve<1> PMID:10375513
- htl (heartless): htl<80> PMID:9187139
- insc (inscuteable): insc<P49> PMID:9450926
- N (Notch): N<icd.hs> PMID:9739121
- numb (numb): numb<S52F> PMID:16139215; numb<3> PMID:9450926; numb<1> PMID:9428422; 4 more
- rho (rhomboid): rho<7M43> PMID:9570772
- spi (spitz): spi<1> PMID:9570772; spi<1> PMID:10375513
- vn (vein): vn<10567> (precursor) PMID:10349622; vn<L6> (precursor) PMID:10349622
- wg (wingless): wg<l-12> PMID:9621428

Phenotype: muscle cell of abdominal 3 dorsal acute muscle 1
Any muscle cell (FBbt:00005074) that is part of some abdominal 3 dorsal acute muscle 1 (FBbt:00058546).
Identifier: FBbt:00000730
Synonyms: A3 DA1 cell
Parent terms: is a muscle cell of A1-7 dorsal acute muscle 1; is a abdominal 3 dorsal acute muscle cell; part of abdominal 3 dorsal acute muscle 1
